ZNF286A (zinc finger protein 286A)
Homo sapiens, ChEA3, ARCHS4 co-expression library

Content: the 300 genes whose expression follows the factor's most closely across public RNA-seq samples

Co-expressed genes (300):
CSNK2A2 ZNF286B MORF4L1 CXADR NR6A1 ENAH SRSF6 LSM12 ELOVL6 SOX4 DPYSL2 PAFAH1B2 SOX11 SAR1A CBX5 BRD3 ANP32E PTBP2 ETNK1 BAG4 TBL1XR1 SET DCLRE1C WNK3 HELLS
MAPK1IP1L RO60 TRIM59 EIF4E SKIL ZIC2 FAM117B AASS NHSL1 AEBP2 TMEM33 MAP1B HNRNPH1 SRSF3 EIF2S3 ADNP MARCKS ADD2 PPP1CB SRP9 MMS22L SINHCAF CSNK1A1 TLK1 IDH1
LDHB CNOT9 MRPL42 IGDCC4 THRAP3 BNIP3P17 CRIPTO HDAC2 CACUL1 TP53BP1 TERF1 ACVR2A SUGT1 AGO1 SBNO1 NUP98 IGLV3-13 NFIB TMTC3 NAA15 ARID2 ZNF121 SERINC5 STMN1 CASP2
MARCHF6 MTPAP RBBP4 NFIA SALL4 NREP ANKRD10 FAM234B RRP15 VSIG10 BARD1 HMGB1 DCP2 FNBP1L SKA2 SKIDA1 DNMT3A PSMB5 SEMA3A CDK13 PDS5B DCUN1D4 BCAT1 SNRPN DNA2
ORC3 ZNF738 SUMO1 ZNF195 MIR1915HG TUBA1A FDFT1 ZFP42 USP22 DAAM1 MLLT11 SRGAP2B NAE1 BEND3 SHISA2 L1TD1 H2AZ1 SLC35F1 RANBP17 NUCB1 RAB5C MSH2 USP44 CHP1 BIRC5
ANXA11 CBR4 ZNF93 EFNA5 TULP4 DCAF13 CRIPTO3 TSPYL1 UBE2V2 TMEM41B MINK1 CCND2 CCDC138 NUDT3 MTF2 ANKRD40 BTF3L4 DNM2 ST6GAL2 LIX1 ARF6 CNTNAP2 TRA2A N4BP2 ILF2
RUNX1T1 FOXG1 KPNA2 CAPZA1 NASP SRGAP2C TGFBR1 GTF2E1 LCLAT1 CSRP2 SDF4 PPP6R1 FANCL BCL11A DNAJA2 GNB2 CHD7 TCF4 CSTF1 MORF4L2 ZNF814 UPF1 SZRD1 THUMPD1 PAICS
XRCC5 TMEM259 SLX4IP SUMO2 EIF4EP2 ARRDC3 HAUS1 DCX SRSF10 YWHAE RAB35 CHMP4B TIA1 CDC123 CAPNS1 MAD2L1 TLE5 TMSB15A NUP155 CA14 NUP107 ACAT2 NANOG TLN1 TOR1AIP2
DCUN1D1 UBE2G1 SYNJ2BP FBRS ZNF518B UBE2N RAP2C PARPBP MOGS ZNF43 SLC39A10 KLHL7 EYA3 PPP6R3 COPS4 LRRC40 CEP95 RAB1B HSP90AB1 COPS8 ZNF532 CNOT7 GRINA ADH5 PPP1R9B
TMEM209 NUP35 ATRX ACADVL PFN2 EHBP1L1 APH1A CTDNEP1 INPPL1 ZNF345 LAMP1 RNFT2 OTUD3 ZNF124 LIN7C ZNF253 SNX27 ZNF146 ZNF284 LRP10 HMGB3 TCERG1 MGAT4B AKT1 TAOK2
LCOR CPSF3 WDR1 PRKCSH POLR3G HNRNPUL1 PHACTR2 ZNF626 NPM1 PRDX3 DNAJC5 ISY1-RAB43 GNAI2 NUP43 MRPL39 OGFR CALM2 GANAB NELFB KLHL23 TBC1D9B GSTA4 ACVR2B SKP1 SUV39H2
ZBTB7B CDC7 PHC1 G3BP1 MYH9 PSMD11 ATXN7L3 PRPF40A GAN ABHD17A SUPT16H CCT8 CHPF2 EAF1 PRKACA SF1 MMP16 CENPE ZNF649 PSMA3 U2AF2 ELF4 ANAPC2 UBE2W MIER1
